GROWTH RESTRICTION, HYPOPLASTIC KIDNEYS, ALOPECIA, AND DISTINCTIVE FACIES
Homo sapiens, Rat Genome Database disease ontology annotations

This is a disease characterized by microcephaly, congenital alopecia, distinctive craniofacial features, severe congenital sensorineural hearing loss, global developmental delay, hydrocephalus, hypoplastic kidneys with renal insufficiency, genital hypoplasia, and early mortality.

Identifier: DOID:9005701
Synonyms: GKAF
Parent terms: is a Facies; is a Growth Disorders; is a alopecia
Evidence codes: IAGP association of genotype and phenotype

Genes annotated directly (1):
- ZPR1 (ZPR1 zinc finger): IAGP from ClinVar; IAGP from OMIM; IAGP from ClinVar PMID:25741868
